# CTD-2061E9.1

Organism: Homo sapiens
Source: miEAA, NPInter mature

microRNAs (2):
- hsa-miR-370-3p
- hsa-miR-6893-3p
